Organism: Homo sapiens
Source: Harmonizome dataset GO Biological Process Annotations 2015
Set type: biological process

Genes (12):
- EDNRA (endothelin receptor type A)
- EDNRB (endothelin receptor type B)
- GDNF (glial cell derived neurotrophic factor)
- HLX (H2.0 like homeobox)
- KIF26A (kinesin family member 26A)
- NTF3 (neurotrophin 3)
- PHACTR4 (phosphatase and actin regulator 4)
- PHOX2B (paired like homeobox 2B)
- RET (ret proto-oncogene)
- SOX10 (SRY-box transcription factor 10)
- SOX8 (SRY-box transcription factor 8)
- TLX2 (T cell leukemia homeobox 2)

Set: enteric nervous system development
The process whose specific outcome is the progression of the enteric nervous system over time, from its formation to the mature structure. The enteric nervous system is composed of two ganglionated neural plexuses in the gut wall which form one of the three major divisions of the autonomic nervous system. The enteric nervous system innervates the gastrointestinal tract, the pancreas, and the gall bladder. It contains sensory neurons, interneurons, and motor neurons. Thus the circuitry can autonomously sense the tension and the chemical environment in the gut and regulate blood vessel tone, motility, secretions, and fluid transport. The system is itself governed by the central nervous system and receives both parasympathetic and sympathetic innervation. (Gene Ontology, GO_0048484)
Link: http://amigo.geneontology.org/amigo/term/GO:0048484
